Organism: Canis lupus familiaris
Source: Gene Ontology annotations
Aspect: molecular function
Evidence codes: IBA biological aspect of ancestor; IEA electronic annotation

Genes annotated directly (1):
- NAT10 (N-acetyltransferase 10): enables, IBA; IEA

GO term: 18S rRNA cytidine N-acetyltransferase activity
Catalysis of the reaction: a cytidine in 18S rRNA + acetyl-CoA + ATP + H2O = an N(4)-acetylcytidine in 18S rRNA + ADP + phosphate + CoA + H+.
Identifier: GO:1990883
Parent terms: is a N-acetyltransferase activity; is a catalytic activity, acting on a rRNA
